# ARL6IP4

Organism: Homo sapiens
Source: Enrichr library BioPlex 2017
Set type: proteins that physically interact with the named protein or belong to its complex
Resource: http://bioplex.hms.harvard.edu/

Genes (13):
CCDC9, CSNK2A2, EIF3J, GPALPP1, JMJD6, NCBP3, PIP4K2A, PIP4K2B, PIP4K2C, SRPK1, USP7, ZC3H14, ZRANB2
